Disease: tubular adenocarcinoma
Species: Rattus norvegicus
Database: Rat Genome Database disease ontology annotations
Description: An adenocarcinoma that derives from epithelial cells originating in glandular tissue. The tumor has branched angular tubules embedded in a loose fibrous stroma.
Identifier: DOID:4929
Synonyms: tubular adenocarcinomas; tubular carcinoma; tubular carcinomas
Parent terms: is a adenocarcinoma
Child terms with annotated genes: gastric tubular adenocarcinoma (2)
Evidence codes: ISO sequence orthology

Genes annotated directly (1):
- Zfhx3 (zinc finger homeobox 3): exacerbates, ISO PMID:28713972

Further genes annotated to more specific terms (2):
- Gli1 (GLI family zinc finger 1)
- Smo (smoothened, frizzled class receptor)
